Organism: Bos taurus
Source: Gene Ontology annotations
Aspect: biological process
Evidence codes: IBA biological aspect of ancestor; IEA electronic annotation

Genes annotated directly: involved in, IEA (706):
A0A3Q1LNF5, A0A3Q1LU72, A0A3Q1MC31, A0A3Q1MDN7, A0A3Q1MSC3, A0A3Q1N6T6, A0A3Q1N7Q7, A0AAA9RRH1, A0AAA9RUM1, A0AAA9RY16, A0AAA9S4R5, A0AAA9S609, A0AAA9SAI6, A0AAA9SNT8, A0AAA9SSJ5, A0AAA9SXU0, A0AAA9T087, A0AAA9T1H1, A0AAA9T1Q4, A0AAA9T2J4, A0AAA9T3F0, A0AAA9T9L6, A0AAA9TDV9, A0AAA9THQ3, A0AAA9TJH7,
A0AAA9TQU2, A0AAA9TS10, A0ABI0NK42, A0ABI0NKX0, A0ABI0NL18, A0ABI0NMB5, A0ABI0NP73, A0ABI0NR55, A0ABI0NRX9, A0ABI0NS86, A0ABI0NW30, A0ABI0NX41, A0ABI0NZT2, A0ABI0P0R9, A0ABI0P114, A0ACM8Q9A2, CNGB1, E1BCD7, E1BEP1, E1BL28, F1MEC4, G3N012, G5E6E0, G5E6G0, LOC104972581,
LOC107133172, LOC132342092, LOC521350, LOC526989, LOC785858, LOC789275, OR10A3I, OR10A4, OR10A5, OR10A5G, OR10A5L, OR10A7, OR10AB2, OR10AB6, OR10AK15, OR10AK7, OR10AL40, OR10AL43, OR10H2B, OR10H4, OR10H4H, OR10H4I, OR10H4T, OR10R3E, OR10T1,
OR10T2, OR10V1, OR10W4, OR10X1, OR10X1C, OR10X1D, OR11A1, OR11A12, OR11G2, OR11G29, OR11G2B, OR11G2C, OR11G7, OR11G9, OR11H12B, OR11H4, OR11H6, OR11H7, OR11J13, OR11J4, OR11J6, OR11L1, OR12D18, OR12D2, OR12D20,
OR12D21, OR12D23, OR12D2E, OR12D2F, OR12D3, OR13A1, OR13C1, OR13C3, OR13E1, OR13E10, OR13E12, OR13J1B, OR13J1C, OR13L12, OR14J1, OR14J12, OR14P2, OR1A1, OR1A1C, OR1A1D, OR1AB2, OR1AE1, OR1AF1, OR1AF3, OR1AH3,
OR1AH6, OR1AK3, OR1B1, OR1D3, OR1D3B, OR1E1F, OR1E1H, OR1E2, OR1E2B, OR1F1, OR1F1E, OR1G4, OR1I1, OR1I3, OR1I4, OR1J26, OR1J31, OR1J32, OR1J33, OR1J4, OR1J4B, OR1J4C, OR1J4D, OR1J4E, OR1J4F,
OR1J6, OR1L1, OR1L13, OR1L19, OR1L20, OR1L21, OR1L22, OR1L4, OR1L6C, OR1L8, OR1L8C, OR1L8D, OR1L8E, OR1L8F, OR1L8H, OR1M1, OR1N1, OR1N2, OR1O9, OR1P1, OR1Q1, OR1S7, OR1S8, OR2A12, OR2A14,
OR2A61, OR2A62, OR2A65, OR2A66, OR2A67, OR2A69, OR2A7, OR2A70, OR2AG1, OR2AG1E, OR2AG1G, OR2AG2, OR2AH1, OR2AT2, OR2AT2B, OR2AT2C, OR2AV10, OR2AZ3, OR2AZ3B, OR2B37, OR2B8K, OR2BB11, OR2BB12, OR2D37, OR2G7B,
OR2H18, OR2H19, OR2H20, OR2J1, OR2J3, OR2J3B, OR2J3D, OR2R3, OR2U5, OR2W1, OR3A1, OR3A10, OR3A2, OR3A2B, OR3A2C, OR3A4, OR4A2, OR4A2B, OR4A2H, OR4A47AA, OR4A47AC, OR4A47R, OR4A47V, OR4C1, OR4C10,
OR4C10G, OR4C146, OR4C160, OR4C174, OR4C175, OR4C178, OR4C185, OR4C188, OR4C1E, OR4C1F, OR4C1J, OR4C1L, OR4C1N, OR4C3, OR4D1, OR4D1B, OR4D2, OR4D2B, OR4D2D, OR4D2E, OR4D2F, OR4D2G, OR4F1, OR4F13, OR4F14G,
OR4F14H, OR4F14I, OR4F14J, OR4F1C, OR4F1D, OR4F58B, OR4F70, OR4F73, OR4G10, OR4G21, OR4K13, OR4K16P, OR4K54, OR4L16, OR4L19, OR4S1, OR51A24, OR51A3, OR51A4, OR51A42, OR51A42B, OR51A49, OR51A5, OR51A57, OR51A7,
OR51A8, OR51A8B, OR51AB4, OR51AC4, OR51AG1, OR51D1, OR51E1, OR51E2, OR51F1, OR51F16, OR51F1B, OR51F2, OR51F23, OR51F23D, OR51F4, OR51F5, OR51F5B, OR51F5C, OR51G2, OR51G4, OR51H1, OR51H5, OR51H8, OR51K2, OR51K7,
OR51L15, OR51L16, OR51L1B, OR51L1C, OR51L22, OR51L4, OR51M1, OR51P1, OR51P1B, OR51Q1, OR51R1, OR51S1, OR51S1B, OR51T1, OR51V1, OR51V1B, OR51V1D, OR51V21, OR51V22, OR52A1, OR52A1C, OR52A1E, OR52A1F, OR52A1G, OR52A1H,
OR52A24, OR52A5, OR52AB10, OR52AB2, OR52AB4, OR52AB9, OR52AC1, OR52AD1, OR52AE11, OR52AE12, OR52B2, OR52B3, OR52B4, OR52B4K, OR52B4L, OR52D1, OR52D1D, OR52D3, OR52E1, OR52E15, OR52E18, OR52E1B, OR52E2, OR52E3, OR52E4,
OR52E58, OR52E8, OR52H1, OR52H9, OR52I1, OR52I11, OR52I1B, OR52J1, OR52J3, OR52J3D, OR52L1, OR52L2, OR52N1, OR52N1C, OR52N2, OR52N2G, OR52N2H, OR52N4, OR52N4H, OR52N4I, OR52N5, OR52N5B, OR52R1E, OR52S20, OR52S23,
OR52S24, OR52S24B, OR52S27, OR52S6, OR52U1, OR52U1D, OR52W1, OR52Z1, OR52Z12, OR52Z17, OR52Z19, OR56A1, OR56A3, OR56A3G, OR56A3H, OR56A4E, OR56A9, OR56B2C, OR56B2E, OR56B42, OR56B42B, OR5A1, OR5AC26, OR5AC31, OR5AE3,
OR5AE4, OR5AK29, OR5AK30, OR5AK31, OR5AK6, OR5AK7, OR5AL2, OR5AR1, OR5AS1, OR5AU1, OR5AZ2, OR5B12, OR5B12C, OR5B140, OR5B141, OR5B143, OR5B144, OR5B145, OR5B146, OR5B150, OR5B2, OR5B24, OR5BJ2, OR5C1, OR5D14,
OR5D18, OR5D18K, OR5D65, OR5D77, OR5D79, OR5E1, OR5F2, OR5F2B, OR5F2C, OR5G34, OR5H13, OR5H28, OR5H29, OR5H30, OR5H33, OR5H36, OR5I1, OR5K1, OR5K19, OR5K20, OR5K21, OR5K22, OR5K8, OR5L1C, OR5L20,
OR5M10, OR5M10C, OR5M11, OR5M13D, OR5M3, OR5M5, OR5M9, OR5P1, OR5P1C, OR5P1D, OR5P1G, OR5P3, OR5P4, OR5P6, OR5P76B, OR5P86, OR5T1, OR5T1B, OR5T2, OR5V1, OR5V1C, OR5V2, OR5W1, OR5W2, OR5W26,
OR5W27, OR5W2B, OR5W2C, OR5W2D, OR5W39, OR6B17, OR6B18, OR6B2, OR6B3, OR6C1, OR6C17, OR6C1N, OR6C1Q, OR6C1R, OR6C1S, OR6C2, OR6C202, OR6C22, OR6C264, OR6C266, OR6C267, OR6C269, OR6C277, OR6C280, OR6C282,
OR6C288, OR6C2F, OR6C3, OR6C304, OR6C33, OR6C35, OR6C38, OR6C4, OR6C4C, OR6C5, OR6C5H, OR6C63, OR6C69G, OR6C74, OR6C74C, OR6C74D, OR6C75, OR6C76, OR6C7F, OR6C7G, OR6C8, OR6D16, OR6E1, OR6E1C, OR6E1D,
OR6F1, OR6K2, OR6M2, OR6M2C, OR6M7, OR6P1, OR6Q1, OR6S1, OR6V1, OR6Z3, OR6Z9, OR7A10, OR7A100, OR7A103, OR7A105, OR7A107, OR7A10B, OR7A110, OR7A114, OR7A115, OR7A117, OR7A118, OR7A119, OR7A121, OR7A129,
OR7A153, OR7A65, OR7A78, OR7A79, OR7A80, OR7A82, OR7A83, OR7A85, OR7A87, OR7A88, OR7A89, OR7A90, OR7A91, OR7A92, OR7A96, OR7A97, OR7A99, OR7C19, OR7C2, OR7C71, OR7D2, OR7E182, OR7E188, OR7E199, OR7E200,
OR7E201, OR7E203, OR7G44, OR7G45, OR7G46, OR7G47, OR7G48, OR7G49, OR7G50, OR7G51, OR7G7, OR7G8, OR7H3, OR8A1, OR8A1C, OR8A1D, OR8A1E, OR8A1F, OR8A1G, OR8AR1, OR8B1, OR8B12, OR8B1AE, OR8B1AH, OR8B1AI,
OR8B1AJ, OR8B1AK, OR8B1AN, OR8B1AU, OR8B1Q, OR8B1R, OR8B1S, OR8B1T, OR8B1U, OR8B3, OR8B4, OR8B60, OR8B69, OR8B72, OR8B8, OR8B9, OR8B9C, OR8C26, OR8C26B, OR8C7, OR8D2, OR8D4, OR8D6, OR8G3, OR8G3B,
OR8G3C, OR8G3D, OR8G3E, OR8G3F, OR8G3M, OR8G47, OR8G5, OR8G5B, OR8H13, OR8H14, OR8H15, OR8I2, OR8J15, OR8J16, OR8J17, OR8J19, OR8J2E, OR8J3, OR8J3F, OR8K1, OR8K1B, OR8K3B, OR8K5, OR8K56, OR8K60,
OR8K61, OR8K63, OR8K64, OR8S1, OR8S10, OR8S15, OR8S2, OR8S24, OR8S25, OR8S26, OR8S27, OR8S8, OR8U3, OR8U9, OR9A15, OR9A16, OR9A17, OR9A18, OR9A2, OR9A4, OR9A7, OR9E2, OR9G1, OR9G3, OR9G4,
OR9G4D, OR9I17, OR9I2, OR9K1, OR9K15, OR9K1B, OR9K2, OR9K2F, OR9K2H, OR9K2I, OR9K2J, OR9M1, OR9M1D, OR9M6, OR9Q6, OR9R3, OR9S15, OR9S23B, OR9S3, OR9S30, OR9S33, OR9S36, OR9S36B, OR9S37, OR9S39,
OR9S40, OR9S41, OR9S42, OR9S43, OR9S43B, SLC24A4

Genes annotated directly: involved in, IBA (215):
A0A3Q1LYS1, F1MCQ2, F1MDY8, F1MGD9, G3MZB9, LOC509830, LOC615902, LOC616658, OR10A3F, OR10A3G, OR10A6, OR10AA1, OR10AA1C, OR10AG1, OR10AG63, OR10AG64, OR10AG65, OR10AG75, OR10AG83, OR10AH1, OR10AI1, OR10AL41, OR10AL42, OR10C1, OR10D1M,
OR10D3, OR10D4, OR10D5, OR10D5C, OR10G1, OR10G1C, OR10G3, OR10G6, OR10G9E, OR10G9G, OR10H1, OR10H1G, OR10J1, OR10J2, OR10J3, OR10J5, OR10K1, OR10K1B, OR10K1C, OR10K2, OR10P1, OR10P25, OR10R2, OR10R3, OR10S1,
OR10U1, OR10Z1, OR11H12, OR12D2G, OR12K5, OR13C11, OR13C2, OR13C2C, OR13C2D, OR13C2E, OR13C7, OR13C7B, OR13C7C, OR13C7J, OR13C7L, OR13C8, OR13D2, OR13D2C, OR13F1, OR13F1B, OR13H1, OR13P16B, OR13P8, OR1F1C, OR1K1,
OR2A13, OR2AD1, OR2AE1, OR2AJ9, OR2AK3, OR2AV1, OR2AV11, OR2AV13, OR2AV14, OR2AV2, OR2B11, OR2B2, OR2B28, OR2B2D, OR2B3, OR2B3B, OR2B4, OR2B6, OR2B7, OR2B7B, OR2B7C, OR2B8M, OR2C3, OR2C3B, OR2D2,
OR2D3, OR2D3G, OR2D4, OR2F2, OR2F2B, OR2G1, OR2G27, OR2G28, OR2G3, OR2G6, OR2H1, OR2H10, OR2H1D, OR2K2, OR2L13, OR2L2, OR2L2B, OR2L2C, OR2L3, OR2L3C, OR2M10, OR2M16, OR2M4, OR2N1, OR2N1O,
OR2O2, OR2P2, OR2T1, OR2T11, OR2T13, OR2T16, OR2T2, OR2T22, OR2T26, OR2T27, OR2T29, OR2T3, OR2T3B, OR2T3C, OR2T4, OR2T54, OR2T55, OR2T6, OR2T60, OR2T61, OR2T62, OR2T63, OR2V1, OR2V2, OR2V2D,
OR2W2, OR2W3, OR2W3D, OR2W4, OR2W53, OR2W6, OR2Y1, OR2Z1, OR2Z11, OR2Z2, OR4A2C, OR4A2I, OR4B1H, OR4C180, OR4C1I, OR4C27, OR4D11, OR4D11B, OR4D31, OR4D32, OR4D5, OR4D6, OR4D9, OR4D9D, OR4E1,
OR4F14, OR4F15, OR4F67B, OR4F71, OR4F72, OR4G18, OR4G2, OR4G8, OR4G9, OR4H12, OR4K1, OR4K15, OR4K2, OR4K3, OR4K35, OR4K36, OR4K5, OR4K55B, OR4K6, OR4L1, OR4L17, OR4L18, OR4M1, OR4N2, OR4N2C,
OR4N4, OR4N5, OR4P7, OR4Q2, OR4Q3, OR4X2, OR4X5, OR5O1, OR6AA1, OR6K4, OR6K5, OR6K6, OR6N1, OR6N2, OR6Y1

Genes annotated directly: involved in, IBA; IEA (4):
OR10H4N, OR2C1, OR4E2, OR6A2

Genes annotated directly: involved in, IEA; IBA (4):
OR13P11 OR10H1I OR2AZ1 OR13P2

GO term: detection of chemical stimulus involved in sensory perception of smell
The series of events involved in the perception of smell in which an olfactory chemical stimulus is received and converted into a molecular signal.
Identifier: GO:0050911
Synonyms: perception of smell, detection of chemical stimulus; perception of smell, sensory detection of chemical stimulus; perception of smell, sensory transduction of chemical stimulus; sensory detection of chemical stimulus during perception of smell; sensory detection of scent; sensory detection of smell
Parent terms: is a detection of chemical stimulus involved in sensory perception; part of sensory perception of smell
